# centriole elongation

Organism: Rattus norvegicus
Source: Gene Ontology annotations
Aspect: biological process
Evidence codes: IEA electronic annotation; ISO sequence orthology; ISS sequence or structural similarity

The centrosome organization process by which a centriole increases in length as part of the process of replication.

Genes annotated directly (3):
- Cpap (centrosome assembly and centriole elongation protein): involved in, ISO
- C2cd3 (C2 domain containing 3 centriole elongation regulator): involved in, IEA; ISO
- Poc5 (POC5 centriolar protein): involved in, ISS; ISO

Identifier: GO:0061511
Parent terms: is a cell cycle process; part of centriole replication
